Set: short vibrissae
Species: Mus musculus (genes given as human orthologs)
Database: Harmonizome dataset MPO Gene-Phenotype Associations
Description: decreased length of the stiff hairs projecting from the face around the nose of most mammals which act as touch receptors (Mammalian Phenotype Ontology, MP_0001282)
Link: http://www.informatics.jax.org/searches/Phat.cgi?id=MP:0001282
Set type: phenotype
Association: gene-phenotype associations from phenotyping studies of knockout mice
Measurement: association by various assays depending on phenotype

Genes (18):
- FOXN1 (forkhead box N1)
- MSX2 (msh homeobox 2)
- ACD (ACD shelterin complex subunit and telomerase recruitment factor)
- EGFR (epidermal growth factor receptor)
- BARX2 (BARX homeobox 2)
- ADAM17 (ADAM metallopeptidase domain 17)
- ORAI1 (ORAI calcium release-activated calcium modulator 1)
- GTF2IRD1 (GTF2I repeat domain containing 1)
- CTSV (cathepsin V)
- GATA3 (GATA binding protein 3)
- SP6 (Sp6 transcription factor)
- LBR (lamin B receptor)
- HR (HR lysine demethylase and nuclear receptor corepressor)
- SOX18 (SRY-box transcription factor 18)
- DSG4 (desmoglein 4)
- POU3F4 (POU class 3 homeobox 4)
- CUX1 (cut like homeobox 1)
- PRSS8 (serine protease 8)
